Gene-disease associations from all sources, text mining included, DisGeNET
Organism: Homo sapiens
Each line gives the genes, then the name.

CFTR, SERPINA1, TGFB1 -> Liver Disease Associated with Cystic Fibrosis
PECAM1, TFE3, CAMTA1 -> Liver Epithelioid Hemangioendothelioma
SMUG1 -> Liver Leiomyosarcoma
TNF -> Liver sarcoidosis
IL6 -> Localized Castleman Disease
TP53, CDKN2A, IGF2BP3, STAG2 -> Localized Ewing Sarcoma
SUFU, IFNG, PTCH1, SMO -> Localized Primitive Neuroectodermal Tumor
APCS, APOA1, APOE, APP, TTR -> Localized amyloidosis
STAT3 -> Localized candidiasis
DYNC1H1, H3-3A -> Localized hirsutism
GH1 -> Localized lipoatrophy
MAPRE2, TUBB, MYCN, NUMBL, MDM2 -> Localized neuroblastoma
CD38, TRPV1 -> Localized pain
NLRC5, CRACR2A -> Localized periodontitis
COL7A1 -> Localized recessive dystrophic epidermolysis bullosa
FLNA, GNA14 -> Localized skin lesion
SERPING1 -> Localized swelling
TP53, XRCC1, SMUG1 -> Locally Advanced Cervical Carcinoma
ALB, EGFR, WEE1 -> Locally Advanced Pancreatic Adenocarcinoma
IL33 -> Locally Advanced Pancreatic Ductal Adenocarcinoma
PMP22, TBCD, PLAT, KLHL40, C20orf181 -> Locked-In Syndrome
BCHE -> Lockjaw
ALB, CST3 -> Locomotive syndrome
PDGFRA, FIP1L1 -> Loeffler's Endocarditis
TGFBR1, TGFBR2, TGFB2, SMAD3, TGFB3 -> Loeys-Dietz Aortic Aneurysm Syndrome
TGFBR2 -> Loeys-Dietz Syndrome Type 1
TGFBR1, TGFBR2 -> Loeys-Dietz Syndrome Type 2
TGFBR1, TGFBR2, SMAD3, TGFB2, TGFB3 -> Loeys-Dietz Syndrome, Type 1a
GRN, LPA, TARDBP, FLVCR1 -> Logopenic progressive aphasia
SCN5A, KCNH2 -> Long QT syndrome type 3
SCN4B -> Long Qt Syndrome 10
AKAP9 -> Long Qt Syndrome 11
SNTA1 -> Long Qt Syndrome 12
ANK2 -> Long Qt Syndrome 4
KCNE2 -> Long Qt Syndrome 6
ACADL, SIRT3 -> Long chain acyl-CoA dehydrogenase deficiency
SIRT3 -> Long chain/very long chain acyl CoA dehydrogenase deficiency
TRPV4 -> Long coccyx
NIPBL -> Long curly eyelashes
KIF22 -> Long distal phalanx of finger
